# positive regulation of metallopeptidase activity

Organism: Drosophila melanogaster
Source: Gene Ontology annotations
Aspect: biological process
Evidence codes: IMP mutant phenotype

Any process that activates or increases the frequency, rate or extent of metallopeptidase activity.

Genes annotated directly (1):
- Oamb (Octopamine receptor in mushroom bodies): involved in, IMP PMID:26473732

Identifier: GO:1905050
Synonyms: up regulation of metallopeptidase activity; up-regulation of metallopeptidase activity; upregulation of metallopeptidase activity
Parent terms: is a positive regulation of peptidase activity; is a regulation of metallopeptidase activity
